microRNA set: negative regulation of satellite cell differentiation (GO:1902725)
Species: Mus musculus
Database: miEAA, GO Annotations indirect mature

microRNAs (31):
- mmu-miR-466d-5p
- mmu-miR-466p-5p
- mmu-miR-30a-5p
- mmu-miR-759
- mmu-miR-466l-5p
- mmu-miR-1187
- mmu-miR-297c-5p
- mmu-miR-466k
- mmu-miR-541-5p
- mmu-miR-694
- mmu-miR-362-3p
- mmu-miR-466i-5p
- mmu-miR-30b-5p
- mmu-miR-466i-3p
- mmu-miR-30c-5p
- mmu-miR-665-3p
- mmu-miR-466a-5p
- mmu-miR-342-3p
- mmu-miR-540-3p
- mmu-miR-1928
- mmu-miR-30e-5p
- mmu-miR-222-3p
- mmu-miR-329-3p
- mmu-miR-543-3p
- mmu-miR-3082-5p
- mmu-miR-30d-5p
- mmu-miR-466e-5p
- mmu-miR-384-5p
- mmu-miR-221-3p
- mmu-miR-297a-5p
- mmu-miR-297b-5p
